Organism: Drosophila melanogaster
Source: Alliance of Genome Resources curated wild-type expression

Genes expressed here (3):
- Gli (Gliotactin): (pharate adult stage P12(i), in situ reporter) PMID:22351615; (pharate adult stage P10, in situ reporter) PMID:22351615; 15 more
- moody (moody): (pharate adult stage, in situ reporter) PMID:22351615; (pharate adult stage, in situ reporter) PMID:29726932; 17 more
- Ntan1 (N-terminal amidohydrolase 1): (pharate adult stage P8, in situ reporter) PMID:29726932; (pharate adult stage P11(i), in situ reporter) PMID:29726932; 17 more

Structure: pseudocartridge glial cell
Surface glial cell of the adult optic lobe. The pseudocartridge glial cells form a layer beneath the distal fenestrated glial cells (Edwards and Meinertzhagen, 2010). These cells are specialized subperineurial glial cells of the optic lobe (Kremer et al., 2017). One cell may envelop multiple partial ommatidial bundles, with some bundles shared between neighboring glia, similar to the tiling displayed by other glial types (Kremer et al., 2017).
Identifier: FBbt:00100520
Synonyms: L-iSPG; lamina interface subperineurial glial cell
Parent terms: is a adult subretinal glial cell; is a adult optic lobe subperineurial glial cell
